Organism: Homo sapiens
Source: GenCC gene-disease validity submissions

Genes (1):
- PAH (phenylalanine hydroxylase): supportive (autosomal recessive, Orphanet) PMID:1915502

Disease: maternal phenylketonuria
Identifier: MONDO:0016366
